stereocilia ankle link complex
Rattus norvegicus, Gene Ontology annotations

A complex of proteins that connect growing stereocilia in developing cochlear hair cells, composed of Vlgr1, usherin, vezatin, and whirlin.

Identifier: GO:0002142
Parent terms: is a protein-containing complex; part of stereocilia ankle link
Aspect: cellular component
Evidence codes: IBA biological aspect of ancestor; IEA electronic annotation; ISO sequence orthology; ISS sequence or structural similarity

Genes annotated directly (6):
- Ush2a (usherin): part of, ISS; ISO
- Pdzd7 (PDZ domain containing 7): part of, IBA; IEA; ISO
- Vezt (vezatin, adherens junctions transmembrane protein): part of, ISS; ISO
- Ush1c (USH1 protein network component harmonin): part of, IBA
- Whrn (whirlin): part of, ISS; IBA; ISO
- Adgrv1 (adhesion G protein-coupled receptor V1): part of, ISO
